Organism: Homo sapiens
Source: miEAA, SM2miR mature

microRNAs (12):
hsa-miR-1226-5p hsa-miR-142-5p hsa-miR-23a-5p hsa-miR-24-3p hsa-miR-323a-3p hsa-miR-34b-3p hsa-miR-431-5p hsa-miR-500a-5p hsa-miR-501-5p hsa-miR-518c-3p hsa-miR-650 hsa-miR-874-3p

microRNA set: Topotecan
